microRNA set: ANAPC11
Species: Homo sapiens
Database: miEAA, NPInter mature

microRNAs (28):
hsa-miR-590-3p, hsa-miR-301a-3p, hsa-miR-370-3p, hsa-miR-301b-3p, hsa-miR-595, hsa-miR-376c-3p, hsa-miR-505-3p, hsa-miR-299-3p, hsa-miR-449b-3p, hsa-miR-106a-3p, hsa-miR-330-3p, hsa-miR-597-5p, hsa-miR-93-3p, hsa-miR-5688, hsa-miR-766-3p, hsa-miR-454-3p, hsa-miR-1224-3p, hsa-miR-449a, hsa-miR-20b-3p, hsa-miR-34c-3p, hsa-miR-526b-3p, hsa-miR-100-5p, hsa-miR-34a-3p, hsa-miR-6893-3p, hsa-miR-483-3p,
hsa-miR-106b-3p, hsa-miR-495-3p, hsa-miR-519d-3p
